response to oxygen radical (GO:0000305)
Caenorhabditis elegans, WormEnrichr library Coexpression Predicted GO Biological Process 2018

Set type: genes predicted for the term from their co-expression with genes already linked to it

Genes (137):
- aap-1 (SH2 domain-containing protein)
- aars-2 (Alanine--tRNA ligase, cytoplasmic)
- ace-2 (Carboxylic ester hydrolase)
- acl-11 (Phospholipid/glycerol acyltransferase domain-containing protein)
- acl-9 (Phospholipid/glycerol acyltransferase domain-containing protein)
- adm-4 (Disintegrin and metalloproteinase domain-containing protein 17 homolog)
- adss-1 (Adenylosuccinate synthetase)
- algn-12 (Dol-P-Man:Man(7)GlcNAc(2)-PP-Dol alpha-1,6-mannosyltransferase)
- apy-1 (Apyrase apy-1)
- ari-2 (putative E3 ubiquitin-protein ligase ariadne-2)
- arx-1 (Actin-related protein 3)
- arx-2 (Actin-related protein 2)
- asp-8 (Peptidase A1 domain-containing protein)
- atf-7 (Transcription factor atf-7)
- C04E12.4 (PAW domain-containing protein)
- C17C3.1 (Acyl-coenzyme A thioesterase 8)
- C55B6.1 (Carbohydrate kinase FGGY C-terminal domain-containing protein;Glycerol kinase)
- cap-1 (F-actin-capping protein subunit alpha)
- cap-2 (F-actin-capping protein subunit beta)
- cdr-4 (CaDmium Responsive)
- cebp-1 (CCAAT/enhancer-binding protein homolog 1)
- cert-1 (Ceramide transfer protein)
- copd-1 (putative coatomer subunit delta)
- coq-1 (All trans-polyprenyl-diphosphate synthase PDSS1)
- coq-2 (4-hydroxybenzoate polyprenyltransferase, mitochondrial)
- coq-8 (Atypical kinase coq-8, mitochondrial)
- cox-15 (EOG090X04TT)
- cpna-3 (VWFA domain-containing protein)
- cps-6 (Endonuclease G, mitochondrial)
- cri-3 (Conserved regulator of innate immunity protein 3)
- crn-2 (Deoxyribonuclease TATDN1)
- cth-2 (Putative cystathionine gamma-lyase 2)
- ctsa-4.1 (Serine carboxypeptidase ctsa-4.1)
- daf-4 (Cell surface receptor daf-4;Serine/threonine-protein kinase receptor;receptor protein serine/threonine kinase)
- dbt-1 (Lipoamide acyltransferase component of branched-chain alpha-keto acid dehydrogenase complex, mitochondrial)
- ddb-1 (DNA damage-binding protein 1)
- dhod-1 (Dihydroorotate dehydrogenase (quinone), mitochondrial)
- dnj-10 (DnaJ homolog dnj-10)
- dnj-9 (J domain-containing protein)
- drap-1 (Transcription factor CBF/NF-Y/archaeal histone domain-containing protein)
- drp-1 (Dynamin-1-like protein drp-1)
- dyci-1 (WD_REPEATS_REGION domain-containing protein)
- efk-1 (Eukaryotic elongation factor 2 kinase)
- eif-2A (Eukaryotic translation initiation factor 2A)
- eipr-1 (EARP-interacting protein 1)
- emb-8 (NADPH--cytochrome P450 reductase)
- F01G4.6 (Phosphate carrier protein, mitochondrial)
- F18H3.4 (Lebercilin domain-containing protein)
- F25B4.7 (ADP/ATP translocase)
- F30F8.9 (Letm1 RBD domain-containing protein)
- F46B6.6 (Tr-type G domain-containing protein)
- F56D2.5 (RBR-type E3 ubiquitin transferase)
- fath-1 (Fatty acid 2-hydroxylase)
- fbxl-1 (F-box/LRR-repeat protein fbxl-1)
- folt-1 (Folate transporter 1)
- gars-1 (Glycine--tRNA ligase)
- gfm-1 (Elongation factor G, mitochondrial)
- gon-2 (LSDAT_euk domain-containing protein;Transient receptor potential channel)
- got-2.2 (Aspartate aminotransferase)
- gst-1 (Glutathione S-transferase P)
- gst-10 (Glutathione S-transferase P 10;glutathione transferase)
- gst-4 (Glutathione S-transferase 4)
- haf-3 (ABC transmembrane type-1 domain-containing protein)
- haf-7 (HAlF transporter (PGP related))
- hmgr-1 (3-hydroxy-3-methylglutaryl coenzyme A reductase)
- hpd-1 (4-hydroxyphenylpyruvate dioxygenase)
- hrg-7 (Aspartic protease 10)
- iars-1 (Isoleucine--tRNA ligase, cytoplasmic)
- idi-1 (isopentenyl-diphosphate Delta-isomerase)
- ipla-2 (Intracellular phospholipase A2)
- irg-2 (Protein irg-2)
- K10C3.5 (Elongation factor-like 1;Tr-type G domain-containing protein)
- kgb-1 (GLH-binding kinase 1)
- lap-1 (Leucine aminopeptidase 1)
- let-92 (Serine/threonine-protein phosphatase 2A catalytic subunit)
- lfe-2 (Inositol-trisphosphate 3-kinase homolog)
- mak-1 (MAP kinase-activated protein kinase mak-1)
- mak-2 (MAP kinase-activated protein kinase mak-2)
- mboa-2 (O-acyltransferase;diacylglycerol O-acyltransferase)
- mef-2 (MEF2 transcription factor homolog)
- mml-1 (BHLH domain-containing protein;Protein WBSCR14 homolog)
- mnk-1 (MAP kinase-interacting serine/threonine-protein kinase mnk-1)
- moc-1 (MoaB/Mog domain-containing protein)
- mrp-1 (ABC-type glutathione-S-conjugate transporter)
- mrp-2 (ABC-type glutathione-S-conjugate transporter)
- mvb-12 (Multivesicular body subunit 12A)
- natc-2 (N-terminal methionine N(alpha)-acetyltransferase NatC)
- ncl-1 (B box-type domain-containing protein;B-box type zinc finger protein ncl-1;RING-type E3 ubiquitin transferase)
- nhr-49 (NR LBD domain-containing protein;Nuclear hormone receptor family member nhr-49)
- nipi-3 (Protein nipi-3)
- nobh-1 (RNA-binding protein NOB1)
- nuo-4 (Deoxynucleoside kinase domain-containing protein;NADH dehydrogenase)
- oga-1 (protein O-GlcNAcase)
- parg-2 (Poly(ADP-ribose) glycohydrolase 2)
- pcs-1 (Glutathione gamma-glutamylcysteinyltransferase)
- pek-1 (Eukaryotic translation initiation factor 2-alpha kinase pek-1)
- phb-2 (Mitochondrial prohibitin complex protein 2)
- pos-1 (RNA-binding protein pos-1)
- ppk-3 (1-phosphatidylinositol-3-phosphate 5-kinase)
- ppm-2 (putative protein phosphatase 2C T23F11.1)
- prdx-2 (Peroxiredoxin prdx-2)
- prmt-5 (Protein arginine N-methyltransferase 5)
- pyk-1 (Pyruvate kinase)
- R05D3.12 (DNA topoisomerase 2;Putative DNA topoisomerase 2, mitochondrial)
- ran-3 (Regulator of chromosome condensation)
- ric-7 (CRAL-TRIO domain-containing protein;DUF1336 domain-containing protein;uncharacterized protein)
- riok-3 (Serine/threonine-protein kinase RIO3)
- rpn-3 (26S proteasome non-ATPase regulatory subunit 3)
- rpn-7 (26S proteasome non-ATPase regulatory subunit 6)
- rpt-4 (putative 26S proteasome regulatory subunit 10B)
- sars-1 (putative serine--tRNA ligase, cytoplasmic)
- sgt-1 (SGTA homodimerization domain-containing protein)
- T25B9.9 (6-phosphogluconate dehydrogenase, decarboxylating)
- tag-151 (Pre-rRNA-processing protein TSR1 homolog)
- tatn-1 (Tyrosine aminotransferase)
- tax-6 (Serine/threonine-protein phosphatase 2B catalytic subunit)
- tin-44 (putative mitochondrial import inner membrane translocase subunit tin-44)
- trpp-8 (Trafficking protein particle complex subunit 8)
- ubc-1 (Ubiquitin-conjugating enzyme E2 1)
- ucr-1 (Cytochrome b-c1 complex subunit 1, mitochondrial;Peptidase M16 C-terminal domain-containing protein)
- ulp-4 (Ubiquitin-like protease 4)
- unc-108 (Ras-related protein Rab-2)
- vhp-1 (Tyrosine-protein phosphatase vhp-1;protein-tyrosine-phosphatase)
- vps-26 (Vacuolar protein sorting-associated protein 26)
- vps-29 (Vacuolar protein sorting-associated protein 29)
- wdr-12 (Ribosome biogenesis protein WDR12 homolog)
- wdr-23 (DDB1- and CUL4-associated factor 11 homolog)
- Y54E10A.11 (E3 ubiquitin-protein ligase listerin)
- Y57G11C.33 (Ras modification protein ERF4)
- Y70G10A.3 (Solute carrier organic anion transporter family member)
- yars-1 (Tyrosine--tRNA ligase)
- ymel-1 (ATP-dependent zinc metalloprotease YME1 homolog)
- zer-1 (Zyg eleven-related protein 1)
- zipt-1 (Zrt (ZRT), Irt- (IRT-) like Protein Transporter)
- ZK524.4 (SNF-related serine/threonine-protein kinase)
- ZK632.4 (putative mannose-6-phosphate isomerase)
- ztf-8 (C2H2-type domain-containing protein)
